# spondylometaphyseal dysplasia Algerian type

Organism: Homo sapiens
Source: Alliance of Genome Resources disease annotations
Evidence codes: IAGP association of genotype and phenotype

A spondylometaphyseal dysplasia characterized by a short trunk and severe genu valgum and that has material basis in heterozygous mutation in the COL2A1 gene on chromosome 12q13.

Associated genes (1):
- COL2A1 (collagen type II alpha 1 chain): implicated, IAGP

Identifier: DOID:0112296
Synonyms: SMDALG; spondylometaphyseal dysplasia, Schmidt type; spondylometaphyseal dysplasia with severe genu valgum
Parent terms: is a spondylometaphyseal dysplasia
